Disease: epididymitis
Species: Mus musculus
Database: Alliance of Genome Resources disease annotations
Description: Inflammation of the EPIDIDYMIS. Its clinical features include enlarged epididymis, a swollen SCROTUM; PAIN; PYURIA; and FEVER. It is usually related to infections in the URINARY TRACT, which likely spread to the EPIDIDYMIS through either the VAS DEFERENS or the lymphatics of the SPERMATIC CORD.
Identifier: DOID:9402
Synonyms: epididymitides
Parent terms: is a epididymis disease
Evidence codes: IEA electronic annotation

Associated genes (3):
- Il1b (interleukin 1 beta): marker via orthology, IEA based on Il1b (Rno)
- Il6 (interleukin 6): marker via orthology, IEA based on Il6 (Rno)
- Tnf (tumor necrosis factor): marker via orthology, IEA based on Tnf (Rno)
